resistance to chemicals: increased (arsenate(3-))
Saccharomyces cerevisiae S288C, Saccharomyces Genome Database phenotype annotations

Parent terms: is a resistance to chemicals: increased

Genes whose perturbation gives this phenotype (1):
- PHO84 (phosphate transporter PHO84): null, classical genetics PMID:17889672
